Mucocutaneous Lymph Node Syndrome
Homo sapiens, DisGeNET, curated associations

UMLS: C0026691
Class: Disease or Syndrome

Associated genes (4):
- FCGR2A (Fc gamma receptor IIa): score 0.50; CTD; 2 papers
- ITPKC (inositol-trisphosphate 3-kinase C): score 0.50; CTD; 1 papers
- BLK (BLK proto-oncogene, Src family tyrosine kinase): score 0.46; CTD; 1 papers
- CD40 (CD40 molecule): score 0.37; CTD; 2 papers
